Organism: Homo sapiens
Source: ChEA3 tissue library, retina
Content: genes co-expressed with the factor in samples of this tissue

Co-expressed genes (300):
PHC1, RBM4B, MTERF2, MEAF6, ZNF251, DNALI1, GTF2IP1, GTF2IP4, EIF4G2, NREP, TSTD2, DYNC1I2, MEX3A, TRA2A, CPSF7, RBM6, TEX14BP, TMEM121B, TMEM35A, CLK1, KMT5B, HNRNPK, SEPTIN3, RBM22, ZSCAN9,
ARHGEF7, ARK2C, KIAA0408, DCTN4, SRSF5, CGGBP1, SUPT7L, SLC25A27, RIMS3, WDR48, PCGF3, SPIN3, RTL5, RBM5, PKIA, TRIM67, NSG2, DMTF1, SEZ6L, ZNF664, TARDBP, ZSCAN26, ATAT1, CD200, MTERF4,
SPIN1, FNBP1L, HNRNPDL, ZCCHC18, CADM3, ZNF300, NCAM1, ARGLU1, GDPD2, NALF2, TCAF1, PCDH19, YTHDC1, ZBED5, WASF1, NCAN, CXXC4, CLDND1, SOX2, POGZ, STMN1, LRRN3, ZNF22, DCAF8, PABPN1,
TTC14, VANGL2, PBX2, DDX39B, ZSWIM5, COMMD3, PNISR, DNAAF9, CGN, RSRC2, ACIN1, NOVA2, YPEL1, LUC7L3, DTX4, SF3B1, ZNF512, MSL1, HNRNPA2B1, UBE2E3, RAB2B, DDX17, RBM8A, DLG3, KIDINS220,
CNOT6, RP5-981L23.2, CCNI, RNF38, RBPJ, MARCKSL1, RP11-96L14.8, ING4, LSM11, HNRNPA3, SUPT20H, RND2, FGFBP3, HNRNPUL2, HNRNPH3, MATCAP1, PHF2, RP4-669P10.19, ING3, WDR19, RPL22, SRSF6, ZNF711, FXYD6, C2CD5,
CELF5, SLC35E2B, USPL1, NXF1, NES, MLLT11, DCAF12, ZBTB26, ZNF84, SCN3B, CUX2, TIA1, FYN, CYP4F25P, ZMAT1, EIF4A2, CELF1, ZNF202, LUC7L, TMTC2, HNRNPA1, GPR173, RAD21, HNRNPA1L2, ZNF384,
OLIG2, NFIL3, ZNF211, PAN2, ZNF550, SH2D7, RFPL3S, C9orf72, BCL9, SNRNP200, VASH2, OGA, CPNE4, LRRTM2, MAB21L1, GNG2, PTPRO, MAPK8, TRO, PRKAR2B, METTL3, CNOT8, NR2C1, SMARCD1, CEP15,
PSD2, ZCCHC12, MAP3K7, TUBA1A, ADAM1A, CELF2, ANKRD49, EPM2AIP1, LMBR1L, DNMT3B, KIF5C, GABBR2, TMEM169, NUDT11, SHISA7, UBXN7, HMGN1, PCDHB15, RBM17, SNRPGP10, FAM219B, DACH1, TFAP2B, AIF1L, PTPRD,
ZIC3, SYNGAP1, VPS45, WDR82, ZIC2, MARCHF8, FXYD7, LYSMD4, CBFA2T3, PAIP2, NYNRIN, DCAF7, TIAL1, SLC25A36, CDH20, CCDC112, H3-3A, RNF146, NNAT, ATL1, CCNG2, MAGOH2P, ZBTB39, ANKZF1, KDM3A,
PPP1R21, TSPYL4, FABP7, PIP4K2B, BRPF3, BACH2, TMEM178A, ZNF641, ZNF337, CTNND2, PJA1, BEND7, NAA40, PRPF39, TRMT13, MMD, HMGN2P15, TRAPPC13P1, PAK5, CRACD, CDK5R1, CASC3, RPS3A, RP11-266L9.6, STRIP1,
ZBTB5, GSK3B, ZNF117, NCOA5, SETD5, XPR1, ZKSCAN2, MAP6, TRIM24, ZFTA, BCHE, CCDC14, NWD2, NPIPP1, NSD3, GPM6A, JPH4, PAXBP1, PAX6, KCTD6, SRSF3, GOLGA6L9, SEMA6A, CNIH2, TSC1,
CAMK2N1, CCDC82, PLP1, EPC2, PTMA, REEP1, HNRNPA0, ZC2HC1A, RP11-616K6.1, DCP1A, AC024937.6, SVBP, CASTOR3P, NINL, AGAP4, DRP2, VN1R108P, CDC16, CLK2, SSBP3, ARMCX1, ANAPC4, LYSMD1, MED4, RP11-168A11.4

Transcription factor: CSRNP2 (cysteine and serine rich nuclear protein 2)
